GO term: negative regulation of lipoprotein metabolic process
Species: Homo sapiens
Database: Gene Ontology annotations
Description: Any process that stops, prevents, or reduces the frequency, rate or extent of the chemical reactions and pathways involving lipoproteins, any conjugated, water-soluble protein in which the nonprotein group consists of a lipid or lipids.
Identifier: GO:0050748
Synonyms: down regulation of lipoprotein metabolic process; down-regulation of lipoprotein metabolic process; downregulation of lipoprotein metabolic process; negative regulation of lipoprotein metabolism
Parent terms: is a regulation of lipoprotein metabolic process; is a negative regulation of protein metabolic process
Regulates: negatively regulates lipoprotein metabolic process
Child terms with annotated genes: negative regulation of lipoprotein oxidation (1); negative regulation of protein lipidation (1)
Aspect: biological process
Evidence codes: IMP mutant phenotype

Genes annotated directly (2):
- ITGAV (integrin subunit alpha V): involved in, IMP PMID:15215180
- ITGB3 (integrin subunit beta 3): involved in, IMP PMID:15215180

Further genes annotated to more specific terms (2):
APOD HHATL
